arsenate detoxification I (glutaredoxin)
Homo sapiens, HumanCyc, ConsensusPathDB

Genes (4):
AS3MT GLRX GSTO1 PNP
